Transcription factor: TAL1 (TAL bHLH transcription factor 1, erythroid differentiation factor)
Organism: Homo sapiens
Source: TFLink, small- and large-scale evidence (part 4 of 5)

Targets, continued:
UHRF1, NCR2, NLRP7, HIRIP3, ZNF804B, NLK, MYBL1, TAS2R5, GFOD2, ARHGAP17, CIAO2B, CCNQ, HIGD1A, TFF3, TRBC1, GALK1, RALGDS, INHBE, TGFBI, MMP9, WEE1, POP4, TRBV12-5, EMC6, HDC,
PDP2, NARF, MGMT, ATL2, MRPL50, MIMS2, SASH3, FAM20A, H2AJ, KBTBD3, POLD4, EFHB, ALG5, SMAD4, PTCH1, ZNF681, SAFB2, SPOCK3, PLAAT4, MCTP2, CHST15, SAR1B, IFT46, PPM1G, PLAGL2,
NME6, PCLO, ANKRD23, FASLG, ZDHHC12, MYO3B, TMED3, WIZ, MRTFB, CNIH3, ERLN, STARD7, SIAH2, ABCB1, BBLN, CCS, ZNF80, TRIM41, BGN, SPATA24, PPP2R3B, PLEKHB1, CDC34, WDR45, CAV2,
ZNF460, ARHGAP9, LRRC39, MDH2, DAG1, BCO2, SIRT6, ERBIN, TBK1, UNC119, RRAD, IQCF2, FBXW8, FOXO6, FMC1, TRBV5-3, MEDAG, DAP, HNRNPUL2, TBL1X, GCLC, H4C1, HTRA4, TSLIG3C, APLNR,
C20orf141, C21orf58, PMVK, NMUR2, KAT5, RFX4, ENPP3, OR51M1, DENND2D, ZNF100, NACC1, MID1IP1, SPINDOC, SIPA1, RAB8A, RPL3, LIMA1, ARMC2, SURF4, CABCOCO1, HEATR5B, CASP1, KCND1, MRM1, TOLLIP,
NIT2, TBC1D8B, DLX6, JADE1, CD38, DNAL1, C16orf54, TMEM215, SLC71A3P, MPV17L2, PTPN7, GRID1, MMP14, SPTBN2, ZBTB11, ZNF550, FKTN, HBEGF, PLXDC2, DFFB, ZNF544, PARP4, ZAR1, CTNNA3, PDHA1,
DNAH8, TBC1D32, FAF2, PALMD, CALCOCO1, C19orf67, TMEM179, KDR, SPAG4, ENO1, PM20D2, FGD5, DKK1, GEMIN7, EXOC3L1, TMEM74, LARP1, CFAP418, GIMAP7, GRK2, GLA, OR6N1, CSHL1, RAB12, FAM47E,
SRSF10, ZNF286A, CCN3, SLC38A12, PHACTR1, SRSF1, ZPR1, PACSIN3, CIDEC, TOGARAM2, ARHGAP21, ANO8, GREM1, SLC14A2, EEF1E1, TMEM154, ZHX2, METAP2, ATG10, PRIM1, TAF1D, POLB, TSPYL2, RETREG2, FBXO15,
DCAF7, NAT1, RAB6A, CX3CL1, ACOXL, HEATR3, NCR1, MATCAP1, ZNF804A, APPL1, WDR6, OR9A4, CD151, SLC25A52, DCAF17, EFCAB6, ZSCAN29, CPVL, FAM181B, SH3GL3, TEN1, EIF3B, PRXL2C, HRH3, NSUN5,
ZNF554, QTRT1, ZNF99, ZCCHC7, TSLP, ZBED8, ST18, TLDC2, STXBP3, PEX3, EVI2A, TNNC2, TRIM56, GTPBP3, CD109, GGA1, CD180, GDF9, TSC22D2, RAB3D, IDE, ZNF76, DPH1, CDHR1, HMGXB3,
AIMP1, SNX20, NRDC, SF3B2, MEP1B, ARHGEF7, ERC2, PTH2, PRRC2B, GLMN, EPS15L1, FRS3, PLPP2, PPP1R27, S1PR4, HARBI1, ADGRB3, ZMYM5, DDN, ANKRD46, PRPH, LRRFIP2, LAMP1, P2RX1, TNNC1,
ZKSCAN7, ZNF408, GANAB, CACNB4, CYP4V2, MPV17L, NUFIP1, GCLM, MED16, CHRAC1, GALNT5, ODAD1, ZMIZ1, UGT2A3, NAGPA, EMILIN1, ZW10, PPP1R2, PCID2, MPL, EPC1, CBFB, CCDC198, STAT1, HSH2D,
ITIH5, ALOX12, CEP170, GRM1, TEX261, LGI4, PDZD8, SLC38A5, CPLX1, PBX4, USP28, AP5M1, SND1, PHOSPHO2, KRABD4, ZFP91, RPL4, SMIM10L2B, NCBP1, ASAP1, CCL23, RCN3, NDUFS5, PRPF3, SPATA4,
RSBN1, TRIM37, COG8, AKR1D1, SCRN1, LAS1L, RFPL4B, CFAP53, ENPEP, JADE3, C1orf167, MYBPC1, ZNF524, TMEM71, XPO4, CFAP300, FCRL2, ZSWIM6, PTBP1, MEX3C, GLRX5, FAM110C, HDAC9, ZNF17, DYNLL2,
KHDC4, C1GALT1, C5orf67, GHRHR, ZNRF4, RHBG, CCIN, DCANP1, TMEM182, CDK1, LDHA, LUC7L, BCAN, PLK5, PAPPA2, GALNT13, MCRIP2, ZNF320, TIMM10B, CBLC, SOD2, ZNF225, FBXO10, HMHB1, CCDC74A,
GOLGA8A, DBF4, SOX5, HHATL, CATSPER1, CA8, MYO7A, STARD13, SLC16A14, BNC2, PLEKHA2, RBMS3, COL6A6, ARL6IP4, CYP2E1, ATP5MG, PATJ, MAP3K3, SNRNP40, GCGR, RAVER2, C6orf89, RNASEK-C17orf49, ELP1, MCOLN3,
LMTK2, SPTB, ABCD4, PHYKPL, SINHCAF, ZNF451, ERMN, NAV1, PBK, ST8SIA1, STYXL1, SLC35F1, TARS2, BICC1, KIF22, RAET1E, KRT10, GAK, OARD1, HSPA5, GYPB, RALGPS2, B3GALT6, POLR3C, TG,
SLC25A25, UHRF2, NFRKB, SHPK, ZNF419, GTF2H5, GPS2, PTPN13, EXOSC10, KCNH5, MTRNR2L8, CDH19, S100Z, C1QTNF4, RAB2A, CALHM3, ZNF564, HSPA1A, HIF3A, DDAH2, DDIAS, PTGER1, TMED2, RPL26L1, ORC5,
RD3, TMEM273, NCS1, PYGB, SYDE2, SCUBE2, MKRN1, EDN1, MLN, DNAJC14, NAA10, SCARA3, STAM, TMEM185B, DTD1, VWF, IGFBPL1, ARHGAP29, ANKRD1, PPP1R21, ELN, DIABLO, ICAM2, DEPTOR, TAS2R14,
SEMA4A, ACSF2, HYDIN, ZNF688, USP15, UACA, STK32B, COL24A1, ENTPD7, SHOX2, SLC26A6, GPR32, MAX, SLC35E2B, GTF2F2, MOGS, PPFIA3, MRPL27, ACVR2A, LRP11, DCTN6, KCNMA1, GNA12, SKIDA1, HACD4,
NDST2, ODAD4, UQCC2, NOD1, TMEM79, PUS7, RNF183, QDPR, VCP, AKT2, KDM7A, H3-4, FAM241A, PICK1, ANG, CD8A, RETREG1, CLIP4, CX3CR1, KRTAP21-3, ADAMTSL5, WARS1, DDX3X, FBXO43, C1QTNF12,
POLE3, KATNIP, SLCO2B1, GPR107, ING5, PBX1, SCN2A, CHMP4C, ZNF263, PHLDB3, PNLIPRP1, METTL5, LOC441493, ZBTB49, ZNF805, NEB, MBLAC2, AMZ1, RIDA, SPMIP2, SNAI1, ARMCX2, KLHL20, KCTD13, GPSM3,
TMSB10, SYBU, TUSC1, GIPC3, CHRNA9, SPP1, MLKL, DGCR8, TMEM205, ADRM1, TELO2, ABLIM3, NBEAL1, ITGAM, ARHGAP8, RBFOX2, PDCD2, FPR2, RARG, NR2C1, MESD, ROGDI, RNF40, EIF3I, CRAT,
SPN, PLXNB2, LY6H, PWWP3A, CTXN1, DGAT2L6, SCRN2, CLBA1, ATF7-NPFF, CBR3, TMUB2, PON1, ZNF3, CADM4, SLC25A11, DLL3, VBP1, KIAA1191, TZMP1, YY1, RHEB, C4orf46, TRAPPC6B, FMN1, LDAF1,
HDDC3, SYNE1, LITAFD, TAF1C, RCC1L, RNF167, KCTD11, FGD6, NOSIP, NARS2, PRRC1, GRID2, TMEM11, CCRL2, PDXDC1, OSR2, SLC52A3, SHISA8, PC, CSF2RA, PRKAB1, NOS1AP, NFKBIA, TRAPPC11, UBC,
PGBD3, RIPK1, TMEM107, RFXAP, PSAP, ZNF521, RIF1, MCM10, TRMT5, CD84, UEVLD, IGSF9, FPR1, RAPGEF4, CD6, ARHGAP31, LRP10, THYN1, TWIST1, SLC46A3, BCAS1, CCDC149, POSTN, CARINH, CCNB1IP1,
TMEM97, NRXN2, CHRNA7, INTS15, RMND5B, HEPH, STAP2, FAM174C, KLF16, SLC4A4, KMT5C, DAD1, MPZL3, CEBPB, GDPGP1, ABHD6, NOA1, TMEFF2, VCF2, CASP5, MFSD2B, CBX1, MLLT3, FOXD3, RASA3,
INPP4A, MCIDAS, DEUP1, SGPL1, SLC6A19, NPTXR, HIBCH, CEP112, ALPL, RHOJ, CUTC, INPP1, HSPH1, VSTM2A, CSNK1G3, CISD2, GOT2, ZNF780B, SSC5D, FAM110A, HOXC6, UFM1, APRT, DMGDH, TM4SF5,
IL17RD, TRIM35, DYNAP, USPL1, LGR4, UCHL5, CPZ, SEZ6L2, DNAJC27, NBL1, NPPC, NRN1, MALRD1, ALAD, GMPS, SEMA3C, PIGU, ZNF317, GZMM, LRRIQ1, SPTBN5, HIBADH, SULF2, WDR44, AKAP13,
SALL2, BIRC5, ATP8A1, AKR1C3, CCDC54, ADD3, DEF8, RPGRIP1L, GRB14, ASTN2, NAA38, TMEM187, SH3RF1, PEX13, UGGT2, PSMD4, ZNF195, CNOT6L, RBL2, SPG21, IBA57, ABTB1, GPR65, ALG1, KDSR,
NOC2L, ABHD18, EARS2, CBLL1, TMEM167B, LONP2, AGPAT4, CUEDC1, MEIS2, SLC26A10P, DNAI1, KIAA1217, TOM1L2, ZNF311, UBA2, INSM2, GNA11, TRAV8-3, LAMTOR2, CTTNBP2NL, IL11, MAPKBP1, SLFN14, AUH, DPEP2,
OAT, SLC25A44, FANCE, NSD1, DNM3, IDO1, XRN2, FOLR3, TRAK2, RAB19, LMO1, PAPLN, TCF19, SMYD5, PCDHA5, GSKIP, ASGR1, PLCB1, ARHGAP40, YARS2, CUBN, KIF13A, GTF2H1, RWDD2B, GFI1B,
G3BP2, LHX2, ASPN, OCIAD1, RAD23B, KAT6B, CTSD, MAEL, CHAMP1, ANXA13, SFXN5, VPS39, IL17RB, PAK5, TTPAL, DKK3, WIPI1, TRIM4, PALB2, CRYBB1, CC2D1A, PA2G4, TACO1, DGKH, USP19,
HM13, TRIM64C, TALDO1, CALHM4, SMCO2, AKAIN1, CCN1, JAK1, ABHD1, ZC3H12C, RBMXL1, RAET1L, APCS, ICA1L, TOPORS, TMED8, PAAF1, EHD1, IGHJ6, ZNF619, NRBF2, ARHGEF11, KBTBD7, SLC25A53, GAR1,
EFNA1, XCL2, ZNF510, FAM163A, RGS18, CDKN1B, HEG1, LTO1, LIN28B, KHNYN, RBM46, C9orf43, TRIB3, TGM2, NAPA, MYADML2, COL20A1, LOC730098, CCHCR1, ZC3H18, TEX52, GPM6A, RASIP1, ACVR2B, GUCA2A,
RGS7, XCR1, KLHL17, UBL4B, ARSB, RBM8A, FAM174A, LIPH, MINPP1, ATAT1, TOP1MT, ORMDL1, MYO18B, KLHL31, CASQ1, TRAV5, RUFY3, SOX7, VCPKMT, UBN1, DERL3, LY75, CCT6B, CIRBP, KMT5B,
CYP3A7, GRIK1, ZNF473, EPB41L5, LDHAL6A, MTRF1L, MUC3A, FOXC2, GALP, ZGLP1, RCE1, IL7, PCYOX1L, PEX6, GTF3C4, SLC38A4, COX8A, GZMK, KIR3DX1, CNOT3, C18orf21, PPM1F, POM121C, FAM81B, M6PR,
LDHB, SPON1, ACYP2, TRAV21, RNF8, CYC1, CDHR3, CRYZL1, PPAN, ZFYVE1, LYRM2, LAMB1, MFAP4, DHRSX, PIWIL1, PIKFYVE, IAH1, MYORG, ABHD16A, TLN2, ANO1, SNPH, MTA3, SYT5, ANP32E,
SGCB, TICRR, CREB3L2, DCLRE1C, ARID3B, GPC1, TRAV38-2DV8, LOC102724159, SLCO1B3, DGAT1, ST6GAL2, SAAL1, IGFL1, MYLK3, RBM10, A2ML1, RNFT1, CD33, INHBA, CCDC154, FHDC1, NLGN4X, KIF2C, BIVM, METTL15,
ZNF628, TPD52L1, GET3, DNM1, THAP3, DICER1, ECRG4, GPR6, ANP32A, UGP2, ZNF281, AASS, ZMYM3, ELOF1, CNTNAP1, OSCAR, RASSF3, TGFB2, PIK3CA, ARID1B, KRTCAP2, ATP8B1, ZNF385D, EEF2KMT, PPM1N,
SMIM43, DHX38, FBXO45, AXIN2, KRTAP13-4, TANGO6, ARHGEF16, GPR3, CKMT2, PRKG1, VAV3, SLFN5, WIPF1, CBX2, LPCAT2, PINLYP, ARNT2, CNTLN, IDH3A, KIAA0930, PPM1E, KIF18B, GLRA1, ATF3, CTRB2,
PROKR1, AATF, G2E3, HMBS, ZBTB41, ANKRD44, RBM33, LRRC59, RECQL5, WDR53, ATP5MK, SPI1, OR7G1, CEACAM6, IFIH1, MFNG, HBE1, ST6GALNAC1, ZNF93, GPX3, SPMIP8, FRG1, TMEM9, KGD4, TBC1D2,
ZMYM2, BANF2, HTR1E, UTS2R, CPXM1, SACK1C, SMIM8, LMO2, ARSD, TAF9B, IRAK2, FRMD1, CRYBB3, SSTR1, SERPINE1, CLEC1A, CDC23, THSD4, AQP6, SYNDIG1L, MUC15, STAT4, NR2F2, MMP2, RTEL1,
GPR132, MINDY4, FOXL3, KDF1, SDCBP2, NDUFB8, BATF2, ARHGAP19, DOK3, RAPGEF3, ZCWPW1, STON1, ST8SIA4, GYG1, DNAAF5, VGLL3, NECAP2, RRAGA, MROH6, ACP7, PRPF4, RTL1, OSBPL6, CLEC11A, PPP1R15A,
RELL2, IFI35, SLC39A6, PHKB, TNKS, CHUK, HEXD, TPRX1, NRARP, PPM1D, MNS1, NCKAP5, MYO1B, ZNF441, CEP55, ANO10, HEMK2, VSTM2B, ZDHHC17, SLC38A6, HMBOX1, PNKP, PITPNM2, PCIF1, AVL9,
CASP7, TBX1, DHFR2, GAS2L3, ZNF391, AIG1, MYL12A, SLC31A1, STING1, CCSAP, CCAR1, SLC39A14, CERS1, RSRP1, PIGO, PPCDC, SEMA4G, ZNF675, NENF, ACTG2, SKAP2, GH2, SLC5A5, CHI3L1, RGS12,
MOBP, MTM1, NRSN2, FBLIM1, HCFC1, NDUFAF1, ETF1, EVI5L, CHURC1, ABTB2, ZNF418, ZYX, CRTAM, WAPL, MND1, PASK, SCYL1, PSKH1, KLF15, DYNLT1, SIGLEC7, VWA7, SLC7A11, TMCO5A, ATN1,
RSL24D1, ANO6, CRYGN, IQSEC1, VWDE, WDR11, ZDHHC18, FAM177A1, DPP6, EXOC2, TFE3, PTPRF, FBH1, LAMB3, PATE1, TRIB1, BDP1, MRPS24, NUDT22, ARC, CST3, COMMD3-BMI1, FGG, BRD4, XRCC2,
KRTAP2-3, PRRC2C, RFX8, BRME1, GLYATL2, CPSF7, TSPAN15, PDXK, TMEM230, FILIP1L, GIMAP8, MAPKAPK3, SLCO3A1, JDP2, PRPF40A, LANCL1, ZNF180, KRT19, MOSMO, VWA3A, CARD10, ZNF7, MBD2, CHD7, TANC1,
PDZK1, PRELID3A, TIMM21, GK5, CNP, PCDHB4, PDCD10, LILRA1, ABHD17A, HNRNPL, BRPF1, UBQLN4, KDM6B, UNC5B, MTMR8, TBX21, CCL2, KDM4C, KIAA1586, GARIN5A, ACTN4, ZNF212, ADGRF2P, SPTLC1, SCNM1,
CHST11, PLEKHO2, RBM12B, DYNLT2B, GABBR1, HAPLN4, KRIT1, XPO6, LINC02898, AKAP17A, VPS41, PSMB1, KLHL2, ZNF615, CENPE, PCYOX1, QRFPR, NOVA2, AASDHPPT, GIMAP2, SNX1, TTL, MTX2, UBE2S, FNDC3A,
OR52E2, GPATCH2, TRAM2, GLRB, IZUMO4, CITED4, RBKS, PCDHGA8, NKAIN3, PPDPFL, NUP188, MFSD6, STOML2, DBP, CAT, ASB4, OASL, EVA1C, DHPS, OGFOD3, KLHL33, SRBD1, KCNJ6, MTRF1, FLYWCH1,
UBE2A, LCN8, SH2D4A, RPS6KL1, ALAS2, CCNP, EFCAB10, TRAJ30, ACSM5, TMEM201, RABL3, AKR1B1, SST, LOX, LPCAT1, SEPHS1, HNRNPH2, STK11, MRPL36, COPA, PMPCB, NCAM2, PHKG1, CS, RYR1,
PSMB5, COPS3, BSPRY, BMP7, COL27A1, RTTN, GAREM1, TSPAN13, ZNF662, SLC18B1, SQLE, SEC23B, SERTAD1, CALN1, ACO2, HDDC2, DUSP11, GM2A, BLZF1, RHOBTB2, CAPN5, SNRPA, CLEC19A, CCDC90B, SOD1,
MDH1B, SEMA3F, ATMIN, S100A2, PACSIN1, ARPC4, SLC2A4, CASP12, HLA-G, RPL7, STS, FLNB, PLIN3, RUFY2, PCTP, BCL10, ARHGAP5, FAT2, CD7, LATS2, OTULIN, KCNK1, TIMP3, KIRREL3, CTRC,
ERC1, CLTA, WDR89, HPD, C14orf180, NUTM1, ADSS1, DSCC1, C22orf23, GATD1, C6orf62, KIF5B, BEX1, MYOF, GPHN, IL12B, GIT2, SLC7A4, PPP1R2B, C2CD2L, UROD, IL33, AOC1, KIFC1, NCLN,
PERP, HECTD3, ELMO3, SACK1F, H2AC11, ANKRD22, GPR160, CSTF2T, PAPSS2, GLYAT, NRSN1, CYP27B1, SULT1A1, SF1, SMIM10L2A, REG4, AK3, ZNF165, SPCS1, NRG3, PKD2, AGPAT1, GAL3ST1, EZH1, DPCD,
RASAL3, FAM111B, ARHGEF38, SLC30A7, CRLF1, TMEM72, PITPNM1, ERICH6, OPN3, C12orf76, MPRIP, PSMA2, ATG4B, B3GAT2, SLC25A2, CMC2, NAV2, PDS5B, CDCA7L, UBXN7, SDHAF1, MT1F, ZNF273, TUNAR, CT62,
PLBD1, SEC14L1, RAX, TDRD10, ABHD12, DUSP21, FGFBP2, PSMC4, LRP5, LIAS, SERTAD3, FBLN1, RP1, WTIP, ATG101, IGHM, SLC39A13, DENND1A, MLLT1, ITGAV, CDH3, IFT52, CIITA, DECR1, LRAT,
SLCO6A1, ABCC12, FYB1, IQGAP2, SLC71A1, ERO1B, RAB33A, CMTM4, TYROBP, PDPN, ZDHHC11, GRK7, SMARCAL1, TAS1R3, FLNA, TMCC2, ACTR6, MAK, TMEM266, UCKL1, EIF2B3, PMEL, TOP3A, POLR1C, AP1M2,
GALNT4, GALE, SIM1, EEF1E1-BLOC1S5, NUP214, VOPP1, C11orf71, ASCC2, NDRG2, ACAP1, TRAJ40, FUT3, DEPP1, QTRT2, HOXB6, ULK2, TNFRSF10C, RPL23A, IARS1, PEA15, ZNF43, ATP5F1E, BAD, PARS2, PTPRN,
SOWAHD, GABRR2, TAOK1, BNIP3, GGA2, SLC5A4, RIMOC1, NADSYN1, ARL5B, CBLIF, HEXIM1, ITGB3, DEFB124, GLDC, PIM3, CASS4, CBLN2, CD200R1, FASTKD3, AGTRAP, SLC22A10, VASH2, ZDHHC24, ZNF846, ZNF692,
CRCP, TNPO3, PDIA2, MED26, ZG16B, HOXA7, SLC34A2, PLEKHF1, IL21, TMEM59, RHBDD1, PDE4A, RFPL3, DDX49, WASL, FNDC5, CFL2, DMC1, ASNS, UBA1, RPS27A, SFRP2, PRMT2, PEX2, SNRNP35,
FLRT2, CHAC2, KCNH8, RASL11B, TMEM181, EIF3L, RNF41, BBS4, DECR2, AZU1, PSME1, SLC25A16, STXBP4, RNASEH2B, PIP5K1B, RUSF1, MRPS30, MYOCOS, THAP5, ZNF354B, PSMD10, TRIM26, CDC42BPB, POLR3A, LGALS8,
KIF3B, SCAPER, RARA, PCDH19, ALK, TMEM14A, MFAP3, RARB, MLLT6, PLCE1, TOP2A, MBNL2, SLC25A23, CIMIP4, PRR9, PARP3, TRAPPC10, MRPL41, DENND3, TEKTL1, S100A6, RABL6, PARP15, TRIM66, TMEM117,
PTPRE, CTLA4, PIAS4, SAXO1, RPL27A, MGST3, PHIP, N4BP2, NCKAP1, KLF7, OLIG1, DYNLL1, SERPINE3, CTNS, FECH, SDS, PIGH, RHCE, ZNF142, CELF3, FOLH1, CD63, NMT2, ASB1, SERINC4,
ARHGEF18, SEPTIN4, CRYBG2, BEAN1, ISOC2, CDK17, RAD9A, H2BC21, TRAF4, MTERF3, TRAV8-1, BICRAL, LPCAT3, NFKB2, STAR, FAM110D, COQ5, SLX9, SAV1, WDR91, DKFZp434P228, PIGL, HTR4, ARPC1A, TNKS2,
WHAMM, C4BPB, TMEM131, DNAJC16, STAC, TTR, PGAP2, CEP68, GAL3ST4, FSTL4, RXFP2, STX2, MT1X, ZNF503, NPC1, USP12, TOR1AIP1, TMEM221, MRPS21, UBE2F-SCLY, B3GALT4, MYLIP, OR52M1, HPS1, PLEKHG3,
DHRS9, KLHL13, KCNMB4, ESRRA, EPS8L2, LAMP3, FIS1, TECR, ABHD14B, PHF12, DTL, IRX5, CPEB1, COXFA4L2, SEMA4B, MCOLN2, ABCA10, MRPL12, AIM2, TNIP2, SYNPO, AP3S2, KDM4A, DHX35, RTCB,
CRYBA4, IL2RG, C3orf70, ELOVL6, SF3B3, SSH2, CFL1, KCNN4, IGKV5-2, ADAP2, PTF1A, AGAP6, SNRPB, TAS1R1, FZD8, ZKSCAN5, GALM, ACTL7B, HAAO, H2BC13, NHLRC2, NOL6, C22orf39, LGR6, PLSCR2,
DGCR2, ANKRD34B, FBXL18, ADPRM, EVA1A, DHRS11, MEF2B, SLC2A5, CFAP44, ZBED4, MOCS2, AIRIM, DNM2, SFTPA1, NEU1, ATRX, TRPV4, RPA2, SERPINB2, ZIC2, MMEL1, TDP2, MAL2, JUN, ZKSCAN2,
CHRNA3, RAD51AP1, OR4D9, IMPDH1, ZBTB7A, YJU2B, DBH, COMMD2, RFX3, PYCR1, PLEKHA7, IL22RA2, PEBP4, NFKBID, ITGB2, IL12A, MRGPRE, TRMT2A, LMAN1L, SRP72, RGS22, CASP10, BACH1, RPL37A, PLPP7,
ZNF136, CIAO2A, CABP5, PLXNB1, ISCA2, PBXIP1, LCOR, HSCB, AHR, MTHFS, PPEF1, ZNF747, ZBED5, CRACDL, SLC24A3, FBXO24, RAB42, AKR7A2, ZNF467, DEFB121, EIF4B, ZNF146, ZFP3, TCP11, MCFD2,
CHURC1-FNTB, LSM3, ZNF551, CTNND2, GMDS, TACR3, ZDHHC6, SOCS4, UGDH, RNF128, NHSL1, COL14A1, ULK1, SPAST, UBE2T, TMEM41A, KAT8, MCUR1, OR13H1, ABCB7, OPN4, NAA80, WIPI2, GPR85, B3GLCT,
SPRY1, ARID5A, MOAP1, LHFPL2, ZNF530, PXMP2, CCDC127, GOLGA7B, AKAP5, MEX3B, CYB5R5, LSM12, RANBP10, ORC6, CALM3, TST, SLC17A7, FOXP4, ZNF578, SLU7, SORCS2, PLK3, HELLS, FAM81A, LHFPL5,
MTHFD1L, SYT7, ITSN1, LHX4, GPR137, IK, PCBD1, PSMB9, RAD21, BRSK1, GALNT7, DCTN2, ZNF780A, CDNF, VRK1, HLA-B, DAPP1, TSPYL1, AKAP12, NCKAP5L, GCHFR, OVGP1, TNK1, MKRN2, RACK1,
AMOT, CTPS2, SNAPC3, FGL1, CERS2, C5orf63, EHD3, ENTPD4, CHST2, ZRANB1, RHOB, MRPL10, PI4KB, LARP7, MYBL2, BEGAIN, PTPN3, ZNF14, FCGRT, TMEM68, CDK5RAP2, PSPH, BTG4, ZNF222, NEURL1B,
ATOH1, UMODL1, MYO15B, DRC3, MAGEH1, MIEF1, FOXO1, BCHE, RTL10, TXLNG, ZNF574, SPR, RNPC3, CFAP73, HPCA, TBC1D9, FGL2, ITPRID1, KLRC2, IGHV3-13, FAM120B, EWSR1, LRRC14B, RBP7, CCDC163,
ZXDC, FKBP4, PRKRIP1, MAN1B1, H4C7, SLC2A12, ATP13A4, AQP11, HORMAD2, DYNLT3, BRI3, G6PC3, ZNF606, CCDC194, LUC7L2, MIEF2, RPAIN, LRRC3C, CATSPERQ, EGLN2, CYFIP2, GABRP, TUBB1, SMARCC2, IRF4,
CDC20B, CCDC61, ZBED6, SH3RF3, TLR3, LCMT1, AOX1, ATE1, MTOR, CD28, GFOD1, MFAP2, INO80C, COL19A1, NDC80, SCAF11, SMAD9, LRRCC1, DNAJB6, MYPOP, GPR173, RPL6, JAGN1, HIRA, SORL1,
RNPS1, RAP1GAP2, SLAIN1, PRSS38, NOX5, CDH20, BTBD2, RPL7L1, NOS1, OR6Y1, SCN3A, EXOC7, PRKAB2, WNK1, VIT, SLC25A40, PDSS2, TTC4, SLC26A11, ZNF488, MARS2, RGS13, AKR1C2, PMFBP1, USP32,
TRIM58, TMEM150A, TOR3A, FAM182B, ZNF541, C16orf95, SERTM2, MPO, PIK3C2B, MDP1, ANKRD54, OR2T10, COPS2, RHOT1, SNX5, NTMT1, CCT7, KCNIP4, KRI1, KMT2C, PVRIG, PFKFB4, MBOAT4, MS4A13, ANKFN1,
CACNA1D, MOCS1, TRIP10, SLCO2A1, FLOT1, TRAJ25, MEGF6, RIN1, FITM1, MOGAT3, VANGL1, GXYLT2, ZDHHC14, NKD2, PCDHAC1, TRMT6, TRIM62, FZD3, HVCN1, CWH43, CAMK2D, CDV3, ZNF691, PRKCQ, RPRD1A,
ILF3, TNFRSF1B, CAMKK2, SIRT4, ECSCR, RFNG, SLAMF8, COX5A, CLPX, SANBR, TWNK, TRIM60, KHDRBS2, ITGA2, ACADSB, HACL1, ECHDC2, ZNF761, PANK3, IGLV7-46, BAG1, PCDHGB1, DENND2B, RERGL, RNF113A,
REG1B, IPO8, PEX5, ZNF414, INSL6, ANKRD28, CEBPZOS, GNPNAT1, RP9, PHF19, DNASE1, GLO1, CSRNP3, USP24, C1orf185, PCSK1, FBXL9P, MAST3, XAB2, PHKG2, RAD17, TSLIG3B, OS9, TRPC3, ETS2,
TSPAN31, GPRIN3, NGEF, CCNY, EIF3G, ARHGAP44, AARSD1, PARP8, LY6G6E, CNOT10, KDM5D, MAP6, KLF10, PLK4, APOB, RPL18, ZNF428, HOXB4, MASP1, SP110, KANK3, REL, NUDT15, RBBP5, GSTZ1,
LRRC70, LCT, NBPF12, ANOS1, GTPBP4, CHCHD10, SULT1B1, STK26, FAM184A, KCNK4, CHKB-CPT1B, CRKL, MT-ND3, KRTAP5-5, BCL2L13, KLHL29, ANKHD1, IRF6, STARD4, OR10C1, ASGR2, ESYT1, FDFT1, ATG2A, GATAD2B,
ITPRIP, SZT2, ATP11A, ACY3, RHBDF2, XXYLT1, ZNF569, SDK2, SETBP1, RPN2, ABCC3, WDR77, TEX10, NAALADL1, SYCE3, CDCA2, MACF1, HLA-DRB1, PRH1, SLC35B3, MTCH1, FBXL5, MRPS27, FNIP2, PRR34,
TRAF3, RNASET2, DET1, HSP90B1, RPL26, SHISA7, CCL28, NICN1, KRT13, KBTBD12, ZNF197, ZNF575, ORC2, GTF2E2, USP17L23, PHTF1, SNRPE, DISP2, TRMT112, TMEM169, C3orf80, GFAP, TRAJ44, DDX17, NELFCD,
UFL1, GRIK2, OAS1, SSTR2, GIMD1, FOXN4, INTS10, ARHGEF9, C6, TMEM178A, RIOK3, UBE2V2, HPS4, ZNF511-PRAP1, SERINC2, GPATCH4, APPL2, ASB2, COX7A2, ZDHHC9, ABCB11, PRPSAP1, REV1, NCBP2, HHIP,
NR2F6, ZSCAN20, BRCA1, NCOA7, IL4, DMAC1, HDAC10, CTSA, ACSS1, MS4A8, ATP23, IFT70A, ZNF821, SETD2, HSPA12A, BTN3A3, PRR4, PARP10, ANXA9, DIS3L, CD177, DOCK10, ID3, CLPTM1L, CRAMP1,
KDM5B, ANKRD6, PSD4, GOLT1B, PRRT3, DESI1, OR5H6, SPACDR, GAS2L1, ALG11, NEK9, KLRG1, EIF3J, RBM38, CXCR6, IRS2, SSH1, SORCS3, TTC1, KRT1, AS3MT, DLGAP2, TEAD4, UBASH3A, IL3RA,
EPB41L2, ZBTB43, TSNAXIP1, SOCS2, H2BC4, FUBP1, TMEM160, SYT9, SLC6A17, KICS2, TTC28, SUCO, C4orf54, PCDHGA3, FAM156A, BLVRB, FBRS, RTCA, ADAMTS3, SMPD3, POLR1A, SLC22A5, DDX42, GTPBP8, UMAD1,
ZNF367, UPK3B, STX5, LOC402624, HSPA4L, FAM240A, ST20, ANKRD13A, ENKUR, SNRPG, WASHC2C, ZFYVE26, RFC2, SPAG17, GCNT2, FLT1, FZD6, STAM2, SMIM1, PRDX4, CYP2W1, SOCS3, CMTM1, CPXCR1, HIF1AN,
ANAPC13, HARS2, IGFBP7, VPREB1, RPL8, SGIP1, MED28, ALDOA, CDK5RAP1, CDK7, PGAM1, LACTB2, PTRH1, SMIM22, RHOT2, MIX23, LRRC73, SSBP4, ZMPSTE24, MAPK8IP2, PRKAR1A, ADAM22, GVQW3, CYBRD1, MTFP1,
ACIN1, HACD1, NFS1, LPIN3, P3H1, ADO, HNRNPUL1, ZNF672, PKD2L2, FXN, GTSF1L, RAB5C, TCEAL1, POC1A, TAGLN2, S1PR2, TTC29, CHODL, RNMT, KCNJ15, VMAC, EPN1, MATR3, MXD3, KRTAP12-4,
ZNF571, NMBR, BTLA, KRT73, MYLK, PCDH8, RGS9BP, MYDGF, CTSE, TATDN2, ZNF117, ZNF267, TMSB4X, PPP1R18, KCNN3, TRMT2B, CSF1, EIF2AK4, GNB2, TGM4, PTPRQ, PKD1L2, CREB1, TAL1, NPEPPS,
ZNF260, FSCN1, PRPS1, MAOB, MSN, TMEM256, ULK4, ERCC1, IFNAR2, LRIT3, TMEM98, GIGYF2, SRP9, ANXA1, SNRPD1, FAM8A1, RNFT2, ZSWIM9, ANO2, CACNA1S, B3GNT4, NCOR1, MRAS, HYCC2, STYX,
NEK1, GPR78, SAMM50, HOXA10, CEACAM21, XKR9, SNED1, CFAP251, DUS3L, KEL, DDB1, MANF, PI4KA, DNAJC18, TBC1D15, IL23R, NDUFA5, CELSR3, HACL2, PITPNB, ANKRD36, TSPAN7, FBN2, RAB27A, HERPUD1,
TASOR, PCDHGA1, ART4, RIMS4, CYB5B, STMN2, FEV, FAM111A, C17orf100, SULT1C2, GLI4, RFC1, RDH14, ACKR5, CWF19L2, XBP1, ESS2, BAIAP2L1, TMEM271, NIPAL3, EBAG9, MBTPS1, ATP6AP2, WSB2, BLID,
MTMR12, MGAM2, LYSMD3, SETD9, TNFRSF10D, CRELD1, CELF2, ATF6, MARVELD3, FAU, PLEKHG5, CCNA1, TRBV12-3, ZNF404, PPP2R1B, TSLIG2, CCDC17, FTCDNL1, PGPEP1, CCDC59, ATAD3C, ESCO2, LHX1, C3orf52, EEF2K,
B4GALNT2, PNPLA1, AEBP2, LMO7DN, CAPZA1, SOX4, ZDHHC2, YOD1, TCAIM, COMT, PKNOX1, CRYBG1, EOLA2, RNF34, SMIM15, MVP, PSMA4, CPLX3, IRF7, MGAT4C, DENND4A, IMPA1, MYL5, RAB11FIP1, TTC16,
ANKRD36B, CELF5, DOK5, PXDNL, TPH2, CDH1, FBXO25, LMF2, SUPV3L1, LRRC56, SORCS1, CLEC16A, CWC15, ADAMTS17, ZNF121, MTA2, TSPAN1, GNA14, BLOC1S6, CCDC144NL, CCBE1, SPATA17, SFSWAP, MEST, CSF3,
FBL, LMAN2, RPA3, ENO4, DDI1, AP4M1, LGALS7, PVR, LIX1L, QPCTL, CDH22, PLXNA3, MMD, TMEM120A, OTUD3, NPL, ITK, LPL, IPO4, BAG5, WDR27, NFKB1, AKAP19, AGMO, EXOC8,
PRMT9, SRGAP1, CHERP, PDX1, CYB5A, SERPINF1, DPF3, CFAP97, STATH, MAP2K1, ZNF649, PRDM11, THEM6, MROH9, PER2, GPR83, PTCD2, ACTR10, COMMD3, GUF1, KMT5A, CHRND, AQP1, SLC13A4, KLF4,
C6orf136, MSH4, AP5B1, PRMT2IP, SLC24A4, SPTAN1, CAMSAP1, AK9, HTR2B, KIF5C, NYAP1, SPRY4, CARD19, ZNF169, ANKRD9, NUDCD1, CCZ1B, NAGS, KDELR2, PDXP, GPX5, B4GALT7, ITPR2, UCP3, TUBGCP3,
CSTPP1, S100A3, NAPG, ALG3, RBFOX1, UBE2L6, MRPL37, IFNA6, CORO1A, KIF26A, TGFBR3L, REEP2, INPP5E, VAX1, TMEM178B, ADGRG7, SPATA31G1, SLC44A1, THAP8, SEC14L5, SPOUT1, CCDC12, STK32C, SRXN1, SCCPDH,
FBXL8, S100A14, JMJD4, MDFIC, LACTB, PBLD, ADORA3, SMPD1, UGT1A5, YWHAZ, TMEM126B, KLRF2, TDRD7, CEP70, SCML2, BBS7, FNTB, IDS, FN3KRP, TSC22D4, OR4K17, MCM4, REPS1, TRGV8, SET,
TMCO1, HIKESHI, VASP, ZNF280A, TSPYL4, CDH17, PSMB6, ALCAM, PEPD, BST2, DRD3, DNAJB9, DNAJB12, MRPL40, STK25, CPN2, RNF121, NTF4, SUDS3, ENTREP3, TRABD2A, EPHA1, CLGN, RLIM, ABHD8,
RLN3, CYP2F1, TTC39B, PDZK1IP1, CH25H, ATP6V1H, B4GALT2, DBT, ANAPC4, SPAG16, PLCG2, PFDN5, ZNF585A, NAALADL2, COL4A3, SEMG2, CD302, PRTG, SPTBN1, TUBD1, ATF7IP2, USP17L10, DLEC1, RASGRF1, TSPOAP1,
RAB11FIP5, DCAF1, OTOF, FHIP2B, CRHBP, UBE2C, EBNA1BP2, DVL1, SDHC, RIPK2, MTCP1, SHMT2, DRICH1, FRMD4A, GABBR2, ZC2HC1C, MNX1, CLEC10A, MROH7, GNG3, RXRA, OR5AU1, GPC5, FAM187B, CSAD,
CARMIL3, ZNF683, AP2S1, FKBP3, PCK2, ATXN10, SYNCRIP, MOGAT2, VSTM5, POLR1B, TESK2, SNTB2, ACKR2, TMEM147, ZNF772, DNAJA2, PSMD5, CHORDC1, C19orf53, TXNIP, LRRD1, PROSER1, UGT2B28, CLK4, HRK,
GBX2, HEYL, SEC24D, TMEM234, ACTL9, ELMOD3, A2M, BIN2, CFTR, SOS2, NXPH3, HPR, SPACA3, BUD13, ABHD4, RUSC1, PEX19, CTR9, BUD23, RETN, DPY30, SH2D5, FMO5, PRICKLE1, TJP1,
KCNJ4, SMAP1, LRRC32, MAN1A1, PMS2, RRBP1, FUT4, CCDC3, CHRNE, TM4SF19, BIRC2, HROB, SSH3, TMEM176B, ABCE1, FNDC11, RAB15, CTSB, KCNE3, CHAC1, LYZL1, ACAD9, POLR3E, TMC4, ADM2,
TMT1B, HEPACAM, SLC75A1, NRBP1, ATP6V1A, SLC25A33, P2RX3, C8orf88, ZNF239, ZNF425, BYSL, GPR171, STX1A, PPP2R2B, CCDC32, E2F8, GMIP, ZNF444, EMP3, COL18A1, TLR1, VSTM4, DEPDC7, GPX2, NPIPB2,
MPHOSPH9, TERF2, SRR, DDX46, ZNF133, POLR3GL, TAF5, VGLL2, CCDC157, FSCN2, PLEKHA4, ABCF3, HSDL2, NDUFAF2, H3C1, CALHM5, TMEM88, PRCP, CRYAB, ICAM3, XPA, CCDC15, GRIFIN, SIVA1, FAXC,
ATP1A1, AP2A2, CTSS, RPF1, RIN2, DUSP2, FAM13C, HOXB2, LGALS4, DERA, PLEKHG6, LRRK1, AMFR, MYO7B, GUCY1B1, PEAK3, TRIM24, HGD, STEAP1, SMC1B, ADRA2A, C9, RUVBL2, CHI3L2, PGR,
ANK1, CCN6, NTNG1, GJB3, IQCE, ZNF285, CARNMT1, KCNS1, MGAT5, PKN1, TRERF1, UBE2E1, SFMBT2, HSD17B14, CCDC170, ADAMTS19, GP9, BTRC, PWWP2A, C17orf113, PEAR1, TAF1B, MAGEF1, NUP37, CYTIP,
PCDHGA9, BPHL, LRFN4, AGR3, NFATC2IP, RNASE6, AHDC1, SPINK4, DSCR4, BRIX1, ENPP1, COX6B2, SERPINB9, GSTM4, HSD11B1, NINL, MED13L, SUSD1, FAAP100, ABCC11, DUS4L, DCTN1, LAMA3, CNNM1, TRBJ2-1,
KIF25, CCDC188, KCNK7, RAF1, SC5D, DUSP7, BGLAP, SLC9D1, TRIL, DDX43, VEGFC, MDM2, EGR1, TRAV9-2, THAP1, BRF1, ZNF791, DDX60L, JAK3, VIPR1, LRR1, PPM1B, ARPC5L, FAM169BP, MED9,
ZNF555, MSH6, GNB3, GDPD1, FLCN, MPDZ, CUL7, EPHA7, DYNLT4, SCFD2, PCBD2, UGT1A6, ABCA4, GDAP1, RTN4RL2, PSTPIP2, ATP2A3, NDUFV2, PCCA, FRMD6, CCDC85C, CD44, SMIM30, CHD1, DHRS4L2,
GON7, APOL6, MMAB, GAS2, ZNF717, PSMB4, CRTAP, GTF2A1L, CHAD, PARP11, ZFP69, CC2D2A, CHMP3, BIN1, RESP18, CDCA4, TSLIG1, FAM169A, PRSS54, SPDL1, AIFM1, RAB24, SERPINB8, MRPL51, MYCT1,
ZBTB20, DEF6, ZNF611, OR2B3, GIMAP6, KCTD7, ARL8B, CCN2, OTOGL, LYZL2, LPAR1, WASF1, NUP54, TMEM39A, RAB11FIP2, SOX15, MICU3, C14orf119, LRRC8A, TCEA2, TRIM13, HAUS6, PTGFRN, DUSP5, SOCS1,
TUSC3, SIN3A, DAW1, SPIN4, LSM6, TPP2, PIK3R2, ETV1, NUDT4B, DCK, VCPIP1, KLF6, ARRDC1, OSGIN1, SNX12, UBN2, BTBD3, OGFOD1, SELPLG, DMWD, DPM1, THNSL2, PAGR1, LOXL1, VPS52,
PPFIA4, LRRC8E, MAB21L4, RBBP4, PTPN11, ELMOD1, HSF2, MC4R, ZNF599, AARS1, COASY, SMNDC1, KBTBD8, ARV1, PDE8B, CPE, NDUFAB1, HMGCS1, LZTS2, RDH13, GCA, BKGD, QPRT, RPUSD3, GSPT1,
LSAMP, IFT56, CUTA, ZNF655, AGRN, INTS12, UBE2I, WNT5A, ORAI2, POP7, SPINK2, FMNL3, VSX1, HSPA9, PDE1B, SYTL1, AQP2, SPRY3, VMP1, RB1, MINDY4B, CPNE9, KCNK2, HSPB2, ATXN2,
FKBP2, TRBJ2-7, SMARCA4, CECR2, NALF1, TSPAN18, WDR20, EHF, THAP2, TMEM229A, CYTL1, OSBPL3, TXNDC11, MMS19, C1QL4, TCHP, ZCCHC10, BEST1, FIP1L1, OTUB2, ERICH3, MED1, C12orf57, PTPN12, FBXO7,
IER5, SP140L, VWA3B, DENND4C, KCND2, PCSK7, NNMT, NDUFS7, CCDC142, RAB26, COPE, ABCB8, FCSK, TP53TG5, RPL10, RAMAC, NUP50, MBD1, ZIC5, AKT1, IRGM, LCNL1, GAPVD1, RBM34, PRSS16,
SCARF1, PHEX, COL9A3, IPMK, DYRK4, ANKS4B, FNBP1L, HSD17B12, SVBP, NSG2, RAB44, ZNF644, LCN15, FANCD2OS, IGHV6-1, YWHAG, QARS1, DPYD, LOC102723971, PGAM5, PLEKHH3, EXT2, NDST1, RIOK2, PPP1R16B,
CCDC175, UBALD2, SYNRG, FDXACB1, PRXL2B, AGMAT, NSMCE1, PPP1R2C, CTSZ, SHROOM1, AGAP1, LY6G6D, MRTFA, RBM42, KANTR, NUP133, TMEM92, ST3GAL4, POMT2, MAP3K14, GPRC5C, CEP78, TREM1, SMG9, MAST1,
CD53, ARMC3, FAM120AOS, CLIP1, CBR4, GATM, LPAR2, PARG, VSIG10L2, KISS1, ADAM19, TAB2, VPS9D1, TOGARAM1, EXOSC6, ADAM9, EIF3E, FABP5, PET117, ALYREF, SEC23A, CST7, STYXL2, SYCN, CNIH2,
CINP, RTBDN, IGF2BP3, TMEM62, TCTN3, GTSF1, DGKD, OXT, CNGA1, GOPC, SPARC, YIPF6, TRAJ54, MCPH1, NKG7, STRN3, RNF187, SKA1, CMKLR2, CAPN14, CACNA1I, PIGF, C1QBP, RSPH6A, SLC67A1
